Transcription factor: HOXA11 (homeobox A11)
Species: Homo sapiens
Database: ChEA3, ARCHS4 co-expression library
Content: the 300 genes whose expression follows the factor's most closely across public RNA-seq samples

Co-expressed genes (300):
HOXA10, HOXD13, HOXA13, ZNF703, FOXL2, HOXD11, TWIST2, HOXD10, FOXC1, ADRA2C, ADGRA2, MAZ, OSR2, NID1, HOXB6, ZNF503, H2AX, AKT1S1, ZNF598, HOXC4, PCOLCE, MKX, ATAD3A, IRAK1, CD248,
HOXA9, ISL2, ADAMTS1, ADAM33, RPL38, CDKN2A, ZNF768, FKBP10, SYDE1, MTA1, SERPINH1, RPS8, CARM1, CDC42EP1, IRS4, B4GALT2, RPS2, HOXC11, WNT5A, TBX3, ABCD1P5, TRIP6, UBE2M, COL5A1, HOXD9,
CBX3P9, LMNB2, HOXC10, COL12A1, LAMC1, LRRC59, FGF6, MYBBP1A, PHB2, PTK7, PES1, EEF2, U2AF2, DVL1, PRKACG, HDLBP, TFDP1, COL1A1, CLUH, MRGPRF, MRC2, PDGFRB, RPS7, CDK16, EIF4G1,
BAG2, FSTL1, CAVIN1, NFATC4, MYO1C, PKN3, SLC1A5, RNF40, CPZ, RRM2P2, MMP2, SAC3D1, PAMR1, SRM, CSNK1E, COL6A2, ACKR4, MXRA8, RPL35, SH3PXD2A, RCN3, MARVELD1, HOXB9, RAD23B, TRIM28,
ICMT, KANK2, CEMIP, ANTXR1, COX5AP2, HES4, SLC25A10, LAMB1, MRPL12, SLC4A2, ALYREF, COL6A1, EIF5A, SCARF2, TRAF7, HNRNPUL1, HOXA5, CREB3L1, VASN, LOXL2, ISLR, TRIP13, EFEMP2, CDKN2C, GANAB,
FRMD6, TPM2, ENTR1, GAS1, KDM5C, EPHB4, VARS1, YBX1, RCC1, PRRC2A, SFRP4, OR10J3, CDT1, BCOR, KIF7, PRPF19, CKAP4, ZNF282, SAMD11, KIRREL1, RPS17, SEC61A1, EXT1, WDR5, VEGFC,
PPP1R14B, SLC7A1, SH3GL1, SSRP1, HNRNPL, DUS1L, SCRIB, DDX54, GTF3C1, EHD2, RPS4X, IRF2BP1, GDF7, FOXD1, SMTN, FBLN2, THBS1, GCN1, AK2, ABL1, P4HB, SENP3, BMP1, P3H3, FTH1P23,
PARVA, KDELR1, RCN1, CAD, INPPL1, INO80E, HNRNPAB, WNT2, CRTAP, HDGF, NELFB, ANKRD52, SF3A2, CDC25A, MAPK12, NME2, E2F1, LAMB2, FTH1P10, SAPCD2, CNOT3, NR2F2, DKK1, NOC2L, FBLN5,
MEN1, PVR, HOXC6, UBE2S, RECQL4, TRAM2, RPL29, RPL7A, DDR2, COL1A2, DAZAP1, LRFN4, ATF4, JAG2, GPX8, HOXA6, EIF3B, RPL4, SSC5D, PKMYT1, EVC, RPL6P27, TAOK2, STUB1, MAP2K2,
ZNF629, NAA10, MRPS2, ACTN4, NIBAN2, RAB23, PLCD3, CENPB, PRKCSH, KIF1C, LZTS2, MTHFD1L, GIPC1, CHCHD10, RAC3, PTENP1, BCAR1, ARHGDIA, TIMP2, CRIM1, PLOD1, CLPTM1L, SETD1A, COL4A2, DHX37,
COL3A1, FBXL19, CALD1, LOXL1, SETD7, OSBPL5, TEAD1, ELK1, FBN1, MNX1, SIX5, TBX18, HASPIN, TSSK5P, PYCR1, ZDHHC8, MYBL2, SCYL1, DHH, HMGA1P3, NCLN, CD151, COL6A3, ZMYND19, ANAPC2,
TRAP1, STK11, AMOT, LRP3, MCM2, TLX1, GADD45GIP1, SERBP1, FGF21, MBD3, IQGAP3, CCT7, CCT5P2, TTLL12, INCENP, ATP5MC1P3, PMS2, RANGAP1, EMILIN1, NACC1, POLD2, ERF, MAGEA11, FKBP9, RBM42
